# Abnormal Grip Strength MP:0001515

Organism: Mus musculus
Source: Enrichr library MGI Mammalian Phenotype Level 4 2024
Set type: genes associated with a phenotype
Resource: http://www.informatics.jax.org/

Genes (11):
H3-3A, Vegfa, Dmd, Cldn11, Dnajc5, Ighmbp2, Dync1h1, Scn4a, En2, Enpp1, Zmpste24
